Organism: Homo sapiens
Source: Enrichr library huMAP
Set type: proteins that physically interact with the named protein or belong to its complex
Resource: http://proteincomplexes.org/

Genes (66):
- RPS24 (ribosomal protein S24)
- DDX31 (DEAD-box helicase 31)
- RSL1D1 (ribosomal L1 domain containing 1)
- ZBTB24 (zinc finger and BTB domain containing 24)
- CHLSN (cholesin)
- MYBBP1A (MYB binding protein 1a)
- GNL2 (G protein nucleolar 2)
- GLYR1 (glyoxylate reductase 1 homolog)
- CCDC137 (coiled-coil domain containing 137)
- DHX30 (DExH-box helicase 30)
- GTPBP4 (GTP binding protein 4)
- RPS5 (ribosomal protein S5)
- ZNF512 (zinc finger protein 512)
- GAR1 (GAR1 ribonucleoprotein)
- REXO4 (RNA exonuclease 4)
- RRS1 (regulator of ribosome synthesis 1)
- RRP12 (ribosomal RNA processing 12 homolog)
- DDX24 (DEAD-box helicase 24)
- ZC3HAV1 (zinc finger CCCH-type containing, antiviral 1)
- RRP15 (ribosomal RNA processing 15 homolog)
- RPL26L1 (ribosomal protein L26 like 1)
- DDX21 (DExD-box helicase 21)
- ZC3H8 (zinc finger CCCH-type containing 8)
- ZNF770 (zinc finger protein 770)
- RPL17 (ribosomal protein L17)
- LARP1 (La ribonucleoprotein 1, translational regulator)
- BOP1 (BOP1 ribosomal biogenesis factor)
- PPAN (peter pan homolog)
- BRIX1 (biogenesis of ribosomes BRX1)
- FTSJ3 (FtsJ RNA 2'-O-methyltransferase 3)
- NIP7 (nucleolar pre-rRNA processing protein NIP7)
- KRR1 (KRR1 small subunit processome component)
- GZF1 (GDNF inducible zinc finger protein 1)
- POP1 (POP1 ribonuclease P/MRP subunit)
- RBM34 (RNA binding motif protein 34)
- TTF1 (transcription termination factor 1)
- RPL26 (ribosomal protein L26)
- DKC1 (dyskerin pseudouridine synthase 1)
- RRP8 (ribosomal RNA processing 8)
- SF3B2 (splicing factor 3b subunit 2)
- PABPC4 (poly(A) binding protein cytoplasmic 4)
- PURA (purine rich element binding protein A)
- HP1BP3 (heterochromatin protein 1 binding protein 3)
- MOV10 (Mov10 RNA helicase)
- NSD2 (nuclear receptor binding SET domain protein 2)
- NOP53 (NOP53 ribosome biogenesis factor)
- NOP16 (NOP16 nucleolar protein)
- ZCCHC3 (zinc finger CCHC-type containing 3)
- LLPH (LLP homolog, long-term synaptic facilitation factor)
- ZNF22 (zinc finger protein 22)
- ZNF771 (zinc finger protein 771)
- NKRF (NFKB repressing factor)
- LARP7 (La ribonucleoprotein 7, transcriptional regulator)
- NSA2 (NSA2 ribosome biogenesis factor)
- UPF1 (UPF1 RNA helicase and ATPase)
- CCDC86 (coiled-coil domain containing 86)
- EBNA1BP2 (EBNA1 binding protein 2)
- DDX27 (DEAD-box helicase 27)
- RBM28 (RNA binding motif protein 28)
- RPL15 (ribosomal protein L15)
- RPS13 (ribosomal protein S13)
- KRI1 (KRI1 homolog)
- RPF2 (ribosome production factor 2 homolog)
- GNL3 (G protein nucleolar 3)
- LIN28B (lin-28 RNA binding posttranscriptional regulator B)
- SURF6 (surfeit 6)

Set: ZBTB11
